PE(20:4(8Z,11Z,14Z,17Z)/18:2(9Z,12Z))
Homo sapiens, Harmonizome dataset HMDB Metabolites of Enzymes

Link: http://www.hmdb.ca/metabolites/HMDB09423
Set type: metabolite
Association: protein-metabolite associations by manual literature curation
Measurement: association by literature curation

Genes (42):
CEPT1, PLA2G1B, ATP8B3, ABHD4, PLD4, PLA2G3, PLA2G5, SELENOI, NAPEPLD, PISD, PLA2G4A, PLA2G10, PLD2, PLSCR2, ATP10B, PLA2G2F, ATP8A2, PLSCR1, ATP8A1, ATP10A, PLA2G2E, ATP8B4, ATP8B1, PEMT, ATP10D,
ATP11A, PLA2G12B, PLSCR5, PEBP1, ATP8B2, PLA2G2D, PLSCR3, PLD3, PLSCR4, ATP11B, PLD1, PLA2G4B, ATP9A, PLA2G6, PLTP, PEBP4, ATP11C
